Neural Crest
Homo sapiens, miEAA, miRWalk Organs mature

microRNAs (2):
hsa-miR-18a-5p hsa-miR-19a-3p
